Organism: Homo sapiens
Source: Enrichr library PFOCR Pathways 2023
Set type: genes read from a pathway figure of a published paper
Resource: https://pfocr.wikipathways.org/

Genes (30):
NAIP SPTAN1 TRADD CYCS FAS PARP11 TANK XIAP DIABLO LMNA TNKS BIRC2 TIPARP GAS2 BID ACIN1 TBK1 ZC3HAV1 FADD NAIP2 PARP9 ARHGDIB LIMK1 PARP16 DAXX
PARP1 TRAF2 TNKS2 PARP14 HTRA2

Set: PMC4649622 F5
Study: PMC4649622
